Transcription factor: BARX1 (BARX homeobox 1)
Species: Homo sapiens
Database: ChEA3 tissue library, urinary
Content: genes co-expressed with the factor in samples of this tissue

Co-expressed genes (300):
PITX3, RPS2, ZNF768, CDC25A, NT5C3B, SPINK2, DEAF1, RNASEH2A, VAX2, NKX2-5, CDX2, HDHD5, MPP2, BMS1P16, HOXD13, GBX1, NKX2-8, BARHL2, BRSK2, MRPL12, RPL8, DIRAS1, SNRPB, HDDC3, NPAS1,
FEN1, CILP2, RFC2, RAC3, SSRP1, RP11-452G18.2, RNF40, GRK6, COPS3, URAD, CERS1, SNAP47, CTD-3105H18.4, DLX4, LBX1, DHFR, FAM120A2P, BRK1P2, EPOP, SYT3, MIF, PDXP, HAND1, GATA4, SNCB,
MRPL37, CRYGD, JPH3, PTF1A, THOC3, TIMM17B, RP11-318A15.7, C1QBP, BNIP1, FKBPL, C19orf81, DPYSL5, TRAP1, MLST8, RP11-213L8.1, RPS2P55, CDT1, COX4I1P2, POLR3H, HAUS6P1, ZNF689, HTR6, RPA2, XRCC6, CDC45,
EIF4A3, USP39, DCTPP1, POLA2, AC138649.1, ASF1B, UBE2S, CCT7, MCM2, SRP68, RPS2P46, PRMT5, AGBL5, NEUROG2, PARP1, ABT1, INTS14, MTHFD1, EEF2, IMPDH2, VSX2, TMEM121, MYBL2, NAA10, UBL7,
NME4, FARSA, RADIL, HDAC3, HIRIP3, RRM1, RNF187, RP11-251G23.2, ENO1, DRG1, ELOVL4, MCM7, RPA1, NCAPH, GLO1, LHX2, RPS17, RDM1, CDC6, FNDC10, NHP2, CENPU, PEF1, PAGR1, ALKBH1,
YDJC, GLA, CKB, TIGD3, MCM10, NT5C1A, DNAAF3, MRPS34, RFC5, RPS10, NUDT10, RIMS4, RANBP1, BHLHE23, REEP2, GTF3C5, LSM4, FZD9, RP11-423H2.1, GEMIN4, BIRC5, MCM6, ALKBH5, NCAPD3, LAGE3,
POP7, GINS2, DBNDD1, PCNA, PRR14, CHAF1A, GMNN, TCOF1, NME1, OR2B6, CDC23, MAD2L2, ALYREF, SAAL1, MTMR8, DNAJC8, ENTREP3, TEX36, BCRP7, RPL27, ART5, PPP4C, UBE2M, FBL, ARHGDIG,
UBE2O, EEF1A2, MRM3, TEDC2, EIF3C, DADB-110M10.7, XXBAC-BPG32J3.19, HPRT1, FTLP12, EIF3I, CCT4, HAPLN2, RPP25, HNRNPAB, PRRT4, HEY1, ESS2, RPL29, RPSA, PYCR1, PKMYT1, CDCA5, DARS2, IGKV1OR1-1, KLHDC3,
TAF5, PRC1, EFTUD2, SNRPA, ALKAL1, NTMT1, SLAIN1, RPS2P5, SMOC1, NKX3-2, KATNA1, MPI, MCMBP, NABP2, SPEM1, RP11-927P21.9, SMARCB1, EXO1, RP11-536C10.19, PCGF6, CCT3, NOP14, RPL36A, NUP205, PPIH,
SNRNP40, RADX, PUSL1, CIB2, MCM4, TPI1, PHGDH, TMEM52, RP11-149P14.1, UNG, MCM3, RCC1, CD2BP2, STIP1, DMRTA2, WNT10B, TCP1, RP11-101E5.7, RPL35, TIPIN, HMX3, SNRPA1, PREB, SMIM11P1, MTFP1,
ZNF511, TUBG1, RRP7A, APRT, SNRPD3, BCL2L12, EN2, SIX1, ILF2, GPRIN1, HROB, C18ORF21, PPP1R8, CCDC184, LRRC46, DDX49, SLC25A14, ERAL1, POLD2, MKS1, CBX2, MDH2, ZWINT, NPM3, LMNB1,
RPRML, CSNK1E, NOLC1, SAC3D1, PRELID1, C9orf40, ZNF581, B9D1, KIF22, RAD54L, LHX8, RP11-143N13.3, SSMEM1, CCDC140, EIF5A, CALY, DTL, ELP5, CDC34, NFKBIL1, RPS3, PA2G4, NUP133, PRPF19, VPS25
